# arachidonate binding

Organism: Rattus norvegicus
Source: Gene Ontology annotations
Aspect: molecular function
Evidence codes: IDA direct assay; IEA electronic annotation; ISO sequence orthology; ISS sequence or structural similarity

Binding to arachidonic acid, a straight chain fatty acid with 20 carbon atoms and four double bonds per molecule. Arachidonic acid is the all-Z-(5,8,11,14)-isomer.

Genes annotated directly (10):
- Alox5ap (arachidonate 5-lipoxygenase activating protein): enables, ISS; ISO
- Cyp4a2 (cytochrome P450, family 4, subfamily a, polypeptide 2): enables, IDA PMID:10620324
- Cyp4a2l1 (cytochrome P450, family 4, subfamily a, polypeptide 2 like 1): enables, IDA PMID:10620324
- Cyp4f1 (cytochrome P450, family 4, subfamily f, polypeptide 1): enables, IDA PMID:14634044
- Gpr31 (G protein-coupled receptor 31): enables, ISO
- Hnf4a (hepatocyte nuclear factor 4, alpha): enables, IDA PMID:11940586
- Pparg (peroxisome proliferator-activated receptor gamma): enables, ISO
- Snca (synuclein alpha): enables, ISO
- Stx3 (syntaxin 3): enables, IDA PMID:16598260
- Tmem175 (transmembrane protein 175): enables, ISS; IEA; ISO

Identifier: GO:0050544
Synonyms: arachidonic acid binding
Parent terms: is a icosanoid binding; is a icosatetraenoic acid binding
